Organism: Caenorhabditis elegans
Source: Alliance of Genome Resources disease annotations
Evidence codes: IEA electronic annotation

Associated genes (1):
- T01D3.6 (IgGFc-binding protein-like): implicated via orthology, IEA based on Otog (Mmu)

Disease: autosomal recessive nonsyndromic deafness 18B
An autosomal recessive nonsyndromic deafness that has material basis in mutation in the OTOG gene on chromosome 11p15.
Identifier: DOID:0110474
Synonyms: autosomal recessive deafness 18B; AUTOSOMAL RECESSIVE NONSYNDROMIC HEARING LOSS 18B; DFNB18B; OTOG-RELATED CONDITION; OTOG-RELATED DISORDERS
Parent terms: is a autosomal recessive nonsyndromic deafness; is a Autosomal Recessive Nonsyndromic Deafness 18
